Gene list: SDF4
Species: Homo sapiens
Database: Enrichr library BioPlex 2017
Set type: proteins that physically interact with the named protein or belong to its complex
Resource: http://bioplex.hms.harvard.edu/

Genes (27):
SLC25A30, CHST12, IQGAP2, CHST11, MTFR1L, GPRIN1, ATP2B2, FHL2, GTPBP6, KSR1, SIMC1, TTC28, RICTOR, ARFGEF2, MAPRE2, SMC3, KIAA1671, NEK4, ARL8B, FOXF2, NDST2, ERF, STARD3, MTO1, MYO9B,
GALNT11, ACAD11
